Organism: Drosophila melanogaster
Source: Alliance of Genome Resources disease annotations
Evidence codes: IEA electronic annotation

Associated genes (2):
- 5-HT1B (5-hydroxytryptamine (serotonin) receptor 1B): implicated via orthology, IEA based on HTR1A (Hsa)
- 5-HT1A (5-hydroxytryptamine (serotonin) receptor 1A): implicated via orthology, IEA based on HTR1A (Hsa)

Further genes annotated to more specific terms (86):
Acer, Ance, Ance-2, Ance-3, Ance-4, Ance-5, bchs, Cat, CatB, CG10226, CG12321, CG17633, CG18417, CG2915, CG3108, CG32379, CG34355, CG4017, CG42264, CG4408, CG7560, CG8197, CG8539, CG8560, CG8562,
CG8563, conv, Cyp6a13, Cyp6a14, Cyp6a16, Cyp6a17, Cyp6a18, Cyp6a19, Cyp6a20, Cyp6a23, Cyp6a8, Cyp6a9, Cyp6d2, Cyp6d4, Cyp6d5, Cyp6g1, Cyp6g2, Cyp6v1, Cyp6w1, Cyp9b1, Cyp9b2, Cyp9c1, Cyp9f2, Cyp9f3, Cyp9h1,
Egfr, Ho, Hr96, ItgaPS4, key, knk, LBR, Lpin, LUBEL, Mdr49, Mdr50, Mdr65, mv, Mvk, Mvl, Nos, Pomp, Prosbeta1, Prosbeta2, Prosbeta2R2, Prosbeta5, Prosbeta5R1, Prosbeta5R2, Prosbeta7, scb,
sl, Sod1, Sod3, Spn28Dc, spo, spok, Sting, Tace, Tehao, Tl, Toll-9

Disease: autoinflammatory disease
A primary immunodeficiency disease that is characterized by the activation of innate immune cells without an infection or injury being present, thus kickstarting the release of cytokines and other immune responses, causing fever and inflammation.
Identifier: DOID:0051000
Parent terms: is a primary immunodeficiency disease; is a Fever; is a Inflammation
Child terms with annotated genes: proteasome-associated autoinflammatory syndrome (9); neonatal nephrocutaneous inflammatory syndrome (1); neonatal inflammatory skin and bowel disease 1 (1); Majeed syndrome (1); familial cold autoinflammatory syndrome (2); Hereditary Autoinflammatory Diseases (83)
